Organism: Gallus gallus
Source: Gene Ontology annotations
Aspect: molecular function
Evidence codes: IBA biological aspect of ancestor; IEA electronic annotation

Genes annotated directly (2):
- CBS: enables, IEA
- CYLY (cysteine lyase): enables, IEA; IBA

GO term: cystathionine beta-synthase activity
Catalysis of the reaction: L-serine + L-homocysteine = cystathionine + H2O.
Identifier: GO:0004122
Parent terms: is a hydro-lyase activity
